Zfp941
Mus musculus, miEAA, miRTarBase mature

microRNAs (24):
- mmu-miR-466p-3p
- mmu-miR-466o-3p
- mmu-miR-466e-3p
- mmu-miR-378a-3p
- mmu-miR-3474
- mmu-miR-1249-3p
- mmu-miR-292a-5p
- mmu-miR-3961
- mmu-miR-297b-3p
- mmu-miR-466a-3p
- mmu-miR-466c-3p
- mmu-miR-3470b
- mmu-miR-1b-5p
- mmu-miR-466m-3p
- mmu-miR-466d-3p
- mmu-miR-467g
- mmu-miR-149-5p
- mmu-miR-3087-3p
- mmu-miR-3064-5p
- mmu-miR-3085-3p
- mmu-miR-770-3p
- mmu-miR-3473b
- mmu-miR-290a-5p
- mmu-miR-466b-3p
